# USP33

Organism: Homo sapiens
Source: miEAA, NPInter mature

microRNAs (56):
hsa-miR-1197, hsa-miR-1271-3p, hsa-miR-129-5p, hsa-miR-130a-3p, hsa-miR-130b-3p, hsa-miR-133b, hsa-miR-135b-5p, hsa-miR-136-3p, hsa-miR-138-2-3p, hsa-miR-142-3p, hsa-miR-182-3p, hsa-miR-185-3p, hsa-miR-199a-3p, hsa-miR-199b-3p, hsa-miR-20a-3p, hsa-miR-212-5p, hsa-miR-217-5p, hsa-miR-29a-3p, hsa-miR-31-5p, hsa-miR-3129-5p, hsa-miR-3167, hsa-miR-3184-3p, hsa-miR-34a-3p, hsa-miR-34c-5p, hsa-miR-362-5p,
hsa-miR-378a-5p, hsa-miR-378b, hsa-miR-378c, hsa-miR-378d, hsa-miR-378e, hsa-miR-378f, hsa-miR-378h, hsa-miR-378i, hsa-miR-422a, hsa-miR-423-5p, hsa-miR-4284, hsa-miR-429, hsa-miR-4306, hsa-miR-449a, hsa-miR-449b-3p, hsa-miR-4644, hsa-miR-488-3p, hsa-miR-493-5p, hsa-miR-500b-5p, hsa-miR-548a-5p, hsa-miR-548b-3p, hsa-miR-548c-3p, hsa-miR-548d-3p, hsa-miR-548h-5p, hsa-miR-548i,
hsa-miR-548w, hsa-miR-602, hsa-miR-665, hsa-miR-876-5p, hsa-miR-877-3p, hsa-miR-96-5p
